# minus-end-directed microtubule motor activity

Organism: Rattus norvegicus
Source: Gene Ontology annotations
Aspect: molecular function
Evidence codes: IBA biological aspect of ancestor; IEA electronic annotation; ISO sequence orthology

A motor activity that generates movement along a microtubule toward the minus end, driven by ATP hydrolysis.

Genes annotated directly (7):
- Dnah14 (dynein axonemal heavy chain 14): enables, IEA
- Dnah3 (dynein, axonemal, heavy chain 3): enables, IEA
- Dnah5 (dynein, axonemal, heavy chain 5): enables, IBA
- Dync2h1 (dynein cytoplasmic 2 heavy chain 1): contributes to, ISO | enables, IEA; IBA
- Dync1h1 (dynein cytoplasmic 1 heavy chain 1): contributes to, ISO | enables, IEA; IBA
- Kifc1 (kinesin family member C1): enables, ISO
- Dnah10 (dynein, axonemal, heavy chain 10): enables, IEA

Genes annotated directly: enables, IEA; IBA (10):
Dnah1 Dnah11 Dnah12 Dnah17 Dnah2 Dnah6 Dnah7 Dnah8 Dnah9 Dnhd1

Identifier: GO:0008569
Synonyms: ATP-dependent microtubule motor activity, minus-end-directed; ATP-dependent minus-end-directed microtubule motor activity; microtubule motor activity, minus-end-directed; minus-end-directed ATP-dependent microtubule motor activity
Parent terms: is a microtubule motor activity
